positive regulation of translation initiation in response to endoplasmic reticulum stress
Mus musculus, Gene Ontology annotations

Any process that activates, or increases the frequency, rate or extent of translation initiation as a result of endoplasmic reticulum stress.

Identifier: GO:0036494
Synonyms: positive regulation of translation initiation in response to ER stress
Parent terms: is a positive regulation of translational initiation in response to stress; is a regulation of translation initiation in response to endoplasmic reticulum stress; is a positive regulation of translation in response to endoplasmic reticulum stress
Aspect: biological process
Evidence codes: IDA direct assay

Genes annotated directly (1):
- Dnajc3 (DnaJ heat shock protein family (Hsp40) member C3): involved in, IDA PMID:25329545
